Organism: Candidozyma auris
Source: Gene Ontology annotations
Aspect: biological process
Evidence codes: IEA electronic annotation

Genes annotated directly (1):
- FKS1: acts upstream of or within, IEA

GO term: secondary cell septum biogenesis
A cellular process that results in the biosynthesis of constituent macromolecules, assembly, and arrangement of constituent parts of a secondary cell septum following nuclear division.
Identifier: GO:1990344
Parent terms: is a cellular component biogenesis; is a mitotic cytokinetic process; part of mitotic division septum assembly
